Organism: Xenopus tropicalis
Source: Alliance of Genome Resources disease annotations
Evidence codes: IEA electronic annotation

Associated genes (3):
- flna (filamin A): implicated via orthology, IEA based on cher (Dme)
- flnc (filamin C): implicated via orthology, IEA based on FLNC (Hsa), Flnc (Mmu), cher (Dme)
- flnb (filamin B): implicated via orthology, IEA based on cher (Dme)

Disease: myofibrillar myopathy 5
A myofibrillar myopathy that has material basis in heterozygous mutation in the FLNC gene on chromosome 7q32.
Identifier: DOID:0080096
Synonyms: filamin C-related myofibrillar myopathy; filaminopathy; filaminopathy, autosomal dominant; MFM5; MFM, filamin C-related
Parent terms: is a autosomal dominant disease; is a myofibrillar myopathy
